# POU2F2 (POU class 2 homeobox 2) (part 4 of 4)

Organism: Homo sapiens
Source: GTRD 20.06
Method: at least one ChIP-seq meta-cluster of the factor in the promoter, -1000 to +100 bp from the transcription start site

Bound genes, continued:
RNA5SP152, RNA5SP155, RNA5SP21, RNA5SP221, RNA5SP283, RNA5SP357, RNA5SP493, RNA5SP532, RNA5SP95, RNASE6, RNASEH1, RNASEH1-DT, RNASEH2A, RNASEH2B, RNASEH2C, RNASEK, RNASEK-C17orf49, RNASET2, RND1, RND2, RND3, RNF10, RNF11, RNF111, RNF113A,
RNF114, RNF115, RNF121, RNF122, RNF123, RNF13, RNF135, RNF138, RNF139, RNF139-DT, RNF14, RNF141, RNF144A, RNF145, RNF146, RNF150, RNF157-AS1, RNF166, RNF167, RNF168, RNF169, RNF170, RNF183, RNF185, RNF187,
RNF19A, RNF19B, RNF2, RNF20, RNF207, RNF213-AS1, RNF214, RNF216, RNF216P1, RNF220, RNF24, RNF25, RNF26, RNF31, RNF32, RNF32-DT, RNF34, RNF38, RNF4, RNF43, RNF44, RNF6, RNF7, RNF8, RNFT2,
RNGTT, RNH1, RNLS, RNMT, RNPC3, RNPC3-DT, RNPEP, RNPEPL1, RNPS1, RNU1-1, RNU1-119P, RNU1-2, RNU1-38P, RNU1-52P, RNU1-58P, RNU1-8P, RNU11, RNU12, RNU2-17P, RNU2-2, RNU2-34P, RNU2-37P, RNU2-4P, RNU2-63P, RNU4-1,
RNU4-2, RNU4-38P, RNU4-71P, RNU4ATAC, RNU5A-1, RNU5A-8P, RNU5B-1, RNU5D-1, RNU5E-1, RNU5E-4P, RNU5E-6P, RNU5F-1, RNU6-1, RNU6-1096P, RNU6-1105P, RNU6-1149P, RNU6-1158P, RNU6-1231P, RNU6-2, RNU6-351P, RNU6-354P, RNU6-418P, RNU6-563P, RNU6-588P, RNU6-653P,
RNU6-680P, RNU6-7, RNU6-797P, RNU6-8, RNU6-821P, RNU6-859P, RNU6-9, RNU6-919P, RNU6-92P, RNU6-947P, RNU6-951P, RNU6ATAC, RNU7-1, RNU7-143P, RNU7-27P, RNU7-45P, RNU7-60P, RNU7-70P, RNVU1-14, RNVU1-15, RNVU1-19, RNVU1-2, RNVU1-21, RNVU1-22, RNVU1-26,
RNVU1-27, RNVU1-28, RNVU1-2A, RNVU1-3, RNVU1-31, RNVU1-34, RNVU1-4, RNVU1-6, RNVU1-7, RNY1, RNY3, RNY3P11, RNY4, RO60, ROBO2, ROCK1, ROPN1L, RORA-AS1, RP9, RP9P, RPA1, RPA2, RPA3, RPAIN, RPAP1,
RPAP2, RPAP3, RPEL1, RPF1, RPF2, RPGR, RPIA, RPL10, RPL10A, RPL10P15, RPL11, RPL12, RPL12P12, RPL13, RPL13A, RPL13P5, RPL14, RPL15, RPL17, RPL17-C18orf32, RPL17P15, RPL17P2, RPL17P27, RPL17P33, RPL17P38,
RPL18, RPL18A, RPL18AP4, RPL19, RPL21P2, RPL22, RPL22L1, RPL23, RPL23A, RPL23AP5, RPL23AP79, RPL23AP81, RPL23P3, RPL24, RPL26, RPL26L1, RPL26L1-AS1, RPL27, RPL27A, RPL28, RPL29, RPL3, RPL30, RPL30P12, RPL31,
RPL31P29, RPL32, RPL32P23, RPL32P27, RPL32P3, RPL34, RPL34-DT, RPL35, RPL35A, RPL36, RPL36A, RPL36A-HNRNPH2, RPL36AL, RPL37, RPL37A, RPL37A-DT, RPL38, RPL39, RPL39L, RPL4, RPL41, RPL5, RPL6, RPL7, RPL7A,
RPL7AP60, RPL7AP74, RPL7AP83, RPL7L1, RPL8, RPL9, RPL9P24, RPLP0, RPLP1, RPLP2, RPLP2P4, RPN1, RPN2, RPP14, RPP21, RPP25L, RPP30, RPP38, RPP38-DT, RPP40, RPPH1, RPRD1A, RPRD1B, RPRD2, RPS10,
RPS10-NUDT3, RPS11, RPS12, RPS13, RPS14, RPS15, RPS15A, RPS15AP11, RPS15AP29, RPS16, RPS16P2, RPS17, RPS17P1, RPS18, RPS19, RPS19BP1, RPS2, RPS20, RPS20P28, RPS21, RPS21-DT, RPS23, RPS24, RPS26, RPS26P59,
RPS27, RPS27A, RPS27L, RPS28, RPS29, RPS2P32, RPS3, RPS3A, RPS3AP18, RPS4X, RPS4XP16, RPS5, RPS5P5, RPS6, RPS6KA1, RPS6KA2, RPS6KB1, RPS6KB2, RPS6P17, RPS7, RPS8, RPS9, RPSA, RPSAP31, RPSAP74,
RPTOR, RPUSD2, RPUSD4, RRAGA, RRAGC, RRAGC-DT, RRAGD, RRAS, RRAS2, RRBP1, RRM1, RRM2, RRM2B, RRN3, RRN3P1, RRP1, RRP12, RRP15, RRP1B, RRP7A, RRP7BP, RRP8, RRP9, RRS1, RRS1-DT,
RSAD1, RSAD2, RSBN1, RSBN1L, RSL1D1, RSL24D1, RSPH1, RSPH1-DT, RSPH14, RSPH3, RSPO2, RSRC1, RSRC2, RSRP1, RSU1, RTCB, RTEL1, RTEL1-TNFRSF6B, RTF1, RTF2, RTKN, RTL10, RTL8A, RTL9, RTN3,
RTN4, RTN4R, RTTN, RUBCN, RUFY1, RUFY2, RUFY4, RUNX3, RUSC1, RUSF1, RUSF1-DT, RUVBL1, RUVBL1-AS1, RUVBL2, RWDD1, RWDD2A, RWDD2B, RWDD3, RWDD3-DT, RXYLT1, RYK, S100A11, S100A2, S100A5, S100PBP,
S1PR2, S1PR4, SAAL1, SAC3D1, SACK1D, SACK1E, SACK1G, SACM1L, SACS, SAE1, SAFB, SAFB2, SAILR, SAMD10, SAMD12, SAMD14, SAMD3, SAMD4A, SAMD4B, SAMD8, SAMM50, SAMSN1, SAMTOR, SAP18, SAP30,
SAP30-DT, SAP30BP, SAP30L, SAP30L-AS1, SAPCD2, SAR1A, SAR1B, SARAF, SARNP, SARS2, SART3, SASH3, SASS6, SAT1, SAT1-DT, SAT2, SATB1, SAV1, SAXO1, SAXO2, SAXO5, SAXO6, SBDS, SBDSP1, SBF2-AS1,
SBNO1, SBNO1-AS1, SBNO2, SC5D, SCAANT1, SCAF1, SCAF11, SCAF8, SCAI, SCAMP1, SCAMP1-AS1, SCAMP2, SCAMP3, SCAMP4, SCAMP5, SCAP, SCARB1, SCARB2, SCARNA11, SCARNA16, SCARNA17, SCARNA2, SCAT1, SCD, SCFD1,
SCIMP, SCIRT, SCLT1, SCLY, SCN2B, SCN3B, SCN4B, SCNN1G, SCO1, SCO2, SCP2, SCPEP1, SCRIB, SCRN2, SCRN3, SCTR-AS1, SCYL2, SCYL3, SDAD1, SDAD1P1, SDC3, SDC4, SDCBP, SDCBP2-AS1, SDCCAG8,
SDE2, SDF2, SDF4, SDHA, SDHAF2, SDHAF3, SDHAF4, SDHAP3, SDHB, SDHC, SDHD, SDK1, SDK2, SDR39U1, SDR42E1, SDS, SDSL, SEC11A, SEC11C, SEC13, SEC14L1, SEC14L2, SEC1P, SEC22B, SEC22C,
SEC23A, SEC23B, SEC23IP, SEC24A, SEC24B, SEC24B-AS1, SEC24C, SEC31A, SEC61A1, SEC61A2, SEC61B, SEC62, SEC63, SECISBP2, SECISBP2L, SEH1L, SEL1L, SEL1L3, SELENOF, SELENOH, SELENOI, SELENOK, SELENOOLP, SELENOT, SELENOW,
SELL, SEM1, SEMA3A, SEMA3B, SEMA4A, SEMA4B, SEMA6A, SEMA6B, SEMA7A, SENP1, SENP2, SENP5, SENP6, SENP7, SENP8, SEPSECS, SEPTIN1, SEPTIN11, SEPTIN2, SEPTIN4-AS1, SEPTIN6, SEPTIN7, SEPTIN7-DT, SEPTIN7P13, SEPTIN7P2,
SEPTIN9, SERAC1, SERBP1, SERF2, SERGEF, SERINC1, SERINC3, SERINC4, SERINC5, SERP1, SERPINB9, SERPINE1, SERPINH1, SERTAD2, SERTAD3, SERTAD3-AS1, SESN1, SESN2, SESN3, SET, SETBP1, SETBP1-DT, SETD1A, SETD1B, SETD2,
SETD3, SETD4, SETD5, SETD9, SETDB1, SETDB2, SETMAR, SETP11, SETX, SEZ6L2, SF1, SF3A1, SF3A2, SF3A3, SF3B1, SF3B2, SF3B3, SF3B4, SF3B5, SF3B6, SFI1, SFMBT1, SFMBT2, SFPQ, SFR1,
SFRP4, SFSWAP, SFT2D1, SFT2D2, SFT2D3, SFXN1, SFXN2, SGCE, SGK1, SGK3, SGMS1, SGO1, SGO2, SGPL1, SGPP1, SGPP2, SGSM3, SGTA, SH2B1, SH2B3, SH2D2A, SH2D3A, SH2D3C, SH2D6, SH3BGR,
SH3BGRL, SH3BGRL3, SH3BP1, SH3BP2, SH3BP5L, SH3GL1, SH3GL3, SH3KBP1, SH3TC1, SHARPIN, SHB, SHBG, SHC1, SHC4, SHCBP1, SHF, SHFL, SHISA5, SHISA8, SHKBP1, SHLD1, SHLD2, SHLD3, SHOC2, SHPK,
SHPRH, SHQ1, SIAH1, SIAH2, SIDT1, SIDT2, SIGLEC10, SIGMAR1, SIK2, SIK3, SIKE1, SIL1, SIN3A, SIN3B, SINHCAF, SIPA1, SIPA1L1, SIRAL1, SIRAL2, SIRPB1, SIRT1, SIRT2, SIRT3, SIRT4, SIRT5,
SIRT7, SIVA1, SKA1, SKA2, SKA3, SKAP2, SKIC2, SKIC3, SKIC8, SKIDA1, SKP1, SKP2, SLA, SLAIN1, SLAIN2, SLAMF1, SLAMF6, SLAMF7, SLBP, SLC10A2, SLC10A3, SLC10A7, SLC12A2, SLC12A2-DT, SLC12A4,
SLC12A6, SLC12A8, SLC14A2, SLC15A3, SLC15A4, SLC16A1, SLC16A10, SLC16A11, SLC16A13, SLC16A3, SLC16A6, SLC16A7, SLC18B1, SLC1A1, SLC1A3, SLC1A3-AS1, SLC1A4, SLC1A5, SLC20A2, SLC22A11, SLC22A15, SLC24A1, SLC25A10, SLC25A11, SLC25A12,
SLC25A14, SLC25A15, SLC25A16, SLC25A19, SLC25A23, SLC25A25, SLC25A26, SLC25A28, SLC25A3, SLC25A33, SLC25A36, SLC25A39, SLC25A4, SLC25A40, SLC25A43, SLC25A45, SLC25A46, SLC25A5, SLC25A5-AS1, SLC25A51, SLC25A53, SLC25A6, SLC26A11, SLC26A2, SLC26A4,
SLC26A6, SLC27A2, SLC27A5, SLC28A2-AS1, SLC29A1, SLC29A3, SLC2A1, SLC2A1-DT, SLC2A14, SLC2A3, SLC2A4, SLC2A5, SLC2A9, SLC30A1, SLC30A5, SLC30A6, SLC30A6-DT, SLC30A9, SLC31A1, SLC31A2, SLC33A1, SLC33A2, SLC35A1, SLC35A2, SLC35A3,
SLC35A4, SLC35A5, SLC35B1, SLC35B2, SLC35B3, SLC35B4, SLC35E1, SLC35E3, SLC35E4, SLC35F2, SLC35F5, SLC35F6, SLC35G1, SLC35H1, SLC36A3, SLC36A4, SLC37A1, SLC37A2, SLC37A3, SLC37A4, SLC38A1, SLC38A10, SLC38A12, SLC38A2, SLC38A2-AS1,
SLC38A4-AS1, SLC38A7, SLC39A1, SLC39A10, SLC39A11, SLC39A13, SLC39A3, SLC39A6, SLC39A8, SLC39A9, SLC3A2, SLC43A3, SLC44A1, SLC45A2, SLC45A4, SLC49A4, SLC4A1AP, SLC4A4, SLC4A5, SLC4A7, SLC52A2, SLC5A3, SLC60A1, SLC60A2, SLC60A2-DT,
SLC61A1, SLC66A2, SLC6A4, SLC6A9, SLC71A1, SLC71A2, SLC71A3P, SLC7A11, SLC7A5, SLC7A5P1, SLC7A6, SLC7A6OS, SLC7A7, SLC8A2, SLC9A1, SLC9A5, SLC9A7, SLC9A8, SLC9B1, SLC9B2, SLC9D1, SLCO2B1, SLCO3A1, SLCO4A1, SLCO4C1,
SLCO5A1, SLCO5A1-AS1, SLEAR, SLF1, SLF2, SLFN11, SLFN12L, SLFN13, SLFN5, SLIRP, SLK, SLMAP, SLTM, SLU7, SLX4, SLX4IP, SLX9, SMAD1, SMAD2, SMAD3, SMAD3-AS1, SMAD4, SMAD7, SMAP2, SMARCA2,
SMARCA4, SMARCAD1, SMARCAD1-DT, SMARCAL1, SMARCB1, SMARCC1, SMARCC2, SMARCD1, SMARCD2, SMC1A, SMC2, SMC3, SMC4, SMC5, SMC6, SMCHD1, SMCR8, SMDT1, SMG1P1, SMG1P3, SMG1P5, SMG5, SMG6, SMG7, SMG7-AS1,
SMG8, SMG9, SMIM1, SMIM10L1, SMIM12, SMIM14, SMIM14-DT, SMIM15, SMIM19, SMIM2-AS1, SMIM20, SMIM26, SMIM36, SMIM9, SMKR1, SMNDC1, SMPD4, SMTN, SMU1, SMUG1, SMURF1, SMURF2, SMYD2, SMYD4, SNAI1,
SNAI3, SNAI3-AS1, SNAP23, SNAP25-AS1, SNAP29, SNAP47, SNAPC1, SNAPC3, SNAPC4, SNAPC5, SND1, SNED1, SNF8, SNHG1, SNHG11, SNHG12, SNHG15, SNHG16, SNHG17, SNHG19, SNHG20, SNHG21, SNHG25, SNHG29, SNHG3,
SNHG31, SNHG32, SNHG33, SNHG4, SNHG5, SNHG7, SNHG8, SNIP1, SNORA13, SNORA14B, SNORA16A, SNORA21, SNORA24, SNORA24B, SNORA26, SNORA28, SNORA48, SNORA50C, SNORA57, SNORA73A, SNORA78, SNORA80E, SNORA84, SNORD101, SNORD104,
SNORD118, SNORD12, SNORD12B, SNORD12C, SNORD13, SNORD15A, SNORD1C, SNORD25, SNORD26, SNORD27, SNORD3D, SNORD3J, SNORD42B, SNORD43, SNORD45C, SNORD46, SNORD48, SNORD49A, SNORD50B, SNORD54, SNORD55, SNORD58A, SNORD58B, SNORD59A, SNORD60,
SNORD61, SNORD84, SNORD95, SNRK, SNRNP200, SNRNP27, SNRNP35, SNRNP40, SNRNP48, SNRNP70, SNRPA, SNRPB, SNRPB2, SNRPC, SNRPD1, SNRPD2, SNRPD3, SNRPE, SNRPF, SNRPF-DT, SNRPG, SNRPN, SNTB2, SNU13, SNUPN,
SNURF, SNW1, SNX1, SNX10, SNX10-AS1, SNX11, SNX12, SNX13, SNX14, SNX15, SNX16, SNX17, SNX18, SNX19, SNX2, SNX20, SNX22, SNX25, SNX29, SNX3, SNX5, SNX8, SOAT1, SOAT2, SOCS1,
SOCS3, SOCS3-DT, SOCS4, SOCS5, SOCS7, SOD1, SOD2, SON, SORBS1, SORBS2-AS1, SORBS3, SORL1, SORL1-AS1, SOS1, SOS2, SOX12, SOX2-OT, SOX6, SOX8, SOX9, SOX9-AS1, SP1, SP100, SP110, SP140,
SP140L, SP2, SP3, SP4, SPACA3, SPACA5, SPACA6, SPACA9, SPAG1, SPAG16, SPAG4, SPAG5, SPAG8, SPAG9, SPATA13, SPATA17, SPATA2, SPATA20, SPATA24, SPATA33, SPATA4, SPATA6L, SPATS2, SPATS2L, SPC24,
SPC25, SPCS1, SPCS2, SPCS3, SPCS3-AS1, SPDL1, SPECC1, SPECC1L, SPECC1L-ADORA2A, SPESP1, SPG11, SPG21, SPHK1, SPHK2, SPI1, SPIB, SPIDR, SPIN2B, SPIN3, SPINT2, SPMIP2, SPMIP4, SPN, SPOCD1, SPON2,
SPOP, SPOPL, SPOUT1, SPPL2B, SPRED1, SPRED2, SPRING1, SPRTN, SPRY1, SPRY2, SPRY4, SPRYD3, SPRYD4, SPRYD7, SPSB3, SPTAN1, SPTBN1, SPTBN5, SPTLC1, SPTY2D1, SQLE, SQLE-DT, SQSTM1, SRA1, SRBD1,
SRC, SRCAP, SRCAP-AS1, SRCIN1, SRD5A1, SRD5A3, SRD5A3-AS1, SREBF1, SREBF2, SREK1, SREK1IP1, SRF, SRFBP1, SRGAP1, SRGAP3, SRGN, SRI, SRM, SRP14, SRP14-DT, SRP19, SRP54, SRP68, SRP72, SRP9,
SRPK1, SRPRA, SRPRB, SRR, SRRD, SRRM1, SRRM2, SRRM2-AS1, SRRM3, SRRM5, SRRT, SRSF1, SRSF10, SRSF11, SRSF2, SRSF3, SRSF4, SRSF5, SRSF6, SRSF7, SRSF8, SRSF9, SS18, SS18L1, SS18L2,
SSB, SSBP1, SSBP2, SSBP3, SSBP4, SSH1, SSH2, SSNA1, SSR1, SSR2, SSR3, SSR4P1, SSRP1, SSTR2, SSU72, SSU72-AS1, ST13, ST18, ST20, ST20-MTHFS, ST3GAL1, ST3GAL2, ST3GAL3, ST3GAL4, ST3GAL5,
ST3GAL6, ST6GAL1, ST6GALNAC4, ST6GALNAC6, ST7-OT4, ST7L, ST8SIA4, STAG1, STAG1-DT, STAG2, STAG3, STAG3L3, STAG3L4, STAG3L5P, STAM2, STAP1, STAP2, STARD10, STARD13, STARD3, STARD3NL, STARD4, STARD6, STARD7, STARD9,
STAT1, STAT2, STAT3, STAT4, STAT4-AS1, STAT6, STAU2, STEAP1, STEEP1, STIL, STIM1, STIM2, STIM2-AS1, STIP1, STK10, STK11IP, STK16, STK17A, STK17B, STK25, STK26, STK33, STK35, STK36, STK38,
STK38L, STK4, STK4-DT, STK40, STKLD1, STMN1, STMN3, STMP1, STN1, STOM, STOML1, STOML2, STPG1, STPG2, STRADA, STRADB, STRAP, STRIP1, STRN, STRN3, STRN4, STT3A, STT3A-AS1, STT3B, STUM,
STX10, STX12, STX16, STX16-NPEPL1, STX18, STX18-AS1, STX1A, STX1B, STX3, STX4, STX5, STX5-DT, STX6, STX7, STX8, STXBP2, STXBP3, STXBP4, STXBP5-AS1, STYK1, STYX, STYXL1, SUB1, SUCLA2, SUCLA2-AS1,
SUCLG2, SUCLG2-DT, SUCNR1, SUCO, SUDS3, SUFU, SUGCT, SUGP1, SUGP2, SUGT1, SUGT1-DT, SUGT1P3, SULF2, SULT2B1, SULT6B1, SUMF2, SUMO1, SUMO2, SUN2, SUOX, SUPT16H, SUPT20H, SUPT3H, SUPT4H1, SUPT5H,
SUPT6H, SUPT7L, SURF1, SURF2, SURF4, SURF6, SUSD1, SUSD3, SUSD4, SUV39H2, SUZ12, SVBP, SVIL, SVIP, SWI5, SWT1, SYAP1, SYCE2, SYF2, SYK, SYMPK, SYN1, SYN3, SYNCRIP, SYNE1,
SYNE2, SYNE3-AS1, SYNGAP1, SYNGR2, SYNJ1, SYNM, SYNRG, SYP, SYS1, SYS1-DBNDD2, SYT11, SYT17, SYT5, SYT7, SYT9-AS1, SYTL1, SYTL3, SYVN1, SZRD1, SZT2, TAB1, TAB2, TACC1, TACC3, TACO1,
TACR2, TACSTD2, TADA1, TADA2A, TADA3, TAF1, TAF10, TAF11, TAF12, TAF13, TAF15, TAF1B, TAF1C, TAF1D, TAF2, TAF3, TAF4, TAF4B, TAF5, TAF5L, TAF6, TAF6L, TAF7, TAF8, TAF9,
TAF9B, TAFA2, TAFAZZIN, TAGAP, TAGAP-AS1, TAGLN2, TAL2, TALDO1, TAMALIN, TAMM41, TANGO2, TANGO6, TANK, TAOK1, TAOK2, TAOK3, TAP2, TAPBP, TAPBPL, TARBP1, TARDBP, TARS2, TARS3, TAS1R1, TASL,
TASOR, TASOR2, TAT-AS1, TATDN1, TATDN2, TATDN3, TAX1BP1-AS1, TAX1BP3, TBC1D1, TBC1D10A, TBC1D10B, TBC1D10C, TBC1D13, TBC1D14, TBC1D15, TBC1D16, TBC1D17, TBC1D19, TBC1D22A, TBC1D22A-AS1, TBC1D23, TBC1D24, TBC1D25, TBC1D2B, TBC1D31,
TBC1D4, TBC1D5, TBC1D8, TBC1D9B, TBCA, TBCC, TBCCD1, TBCD, TBCEL, TBCK, TBILA, TBKBP1, TBL1X, TBL1XR1, TBL2, TBL3, TBPL1, TBX10, TBX21, TBX6, TCAF1, TCAIM, TCAM1P, TCEA1, TCEANC,
TCERG1, TCF12, TCF25, TCF3, TCF4, TCF7, TCF7L2, TCFL5, TCHP, TCL1A, TCOF1, TCP1, TCP11L2, TCTA, TCTN1, TCTN3, TDG, TDP1, TDP2, TDRD3, TDRD7, TDRKH, TDRKH-AS1, TEAD4, TEC,
TECPR2, TECR, TEDC1, TEDC2, TEDC2-AS1, TEF, TEFM, Telomerase-vert, TEN1, TEN1-CDK3, TENT2, TENT4A, TENT4B, TENT5A, TEP1, TERC, TERF1, TERF2, TES, TESC, TESPA1, TET2, TET3, TEX10, TEX14,
TEX19, TEX2, TEX22, TEX264, TEX30, TEX38, TEX48, TEX9, TFAM, TFAP2A, TFB1M, TFB2M, TFCP2, TFDP1, TFDP2, TFEB, TFIP11, TFIP11-DT, TFPT, TFRC, TG, TGDS, TGFB3, TGFBR2, TGIF1,
TGIF2, TGIF2-RAB5IF, TGM2, TGOLN2, TGS1, TH2LCRR, THADA, THAP1, THAP2, THAP4, THAP5, THAP6, THAP7, THAP7-AS1, THAP8, THAP9, THAP9-AS1, THBS3, THBS3-AS1, THBS4, THEM4, THEMIS2, THG1L, THOC1, THOC3,
THOC5, THOC6, THTPA, THUMPD1, THUMPD2, THUMPD3, THUMPD3-AS1, TIA1, TIAL1, TIAM2, TICAM1, TICAM2, TICRR, TIFA, TIGAR, TIGD1, TIGD2, TIGD5, TIGD6, TIGD7, TIGIT, TIMCC, TIMELESS, TIMM10B, TIMM17A,
TIMM17B, TIMM21, TIMM22, TIMM23, TIMM29, TIMM44, TIMM50, TIMM8A, TIMM8B, TIMMDC1, TIMP1, TIMP2, TINF2, TIPARP, TIPE1, TIPE2, TIPIN, TJAP1, TJP1, TJP3, TK1, TK2, TKFC, TLCD1, TLCD2,
TLCD3B, TLCD4, TLDC2, TLE1, TLE3, TLE4, TLE5, TLE6, TLK1, TLK2, TLL2, TLN1, TLN2, TLNRD1, TLR1, TLR10, TLR5, TLR6, TLR9, TM2D1, TM2D2, TM2D3, TM4SF19-AS1, TM7SF2, TM7SF3,
TM9SF1, TM9SF2, TM9SF3, TM9SF4, TMA16, TMA7, TMBIM1, TMBIM4, TMBIM6, TMC6, TMC8, TMCC2, TMCO1, TMED1, TMED10, TMED2, TMED3, TMED4, TMED5, TMED9, TMEFF1, TMEM101, TMEM102, TMEM106A, TMEM106B,
TMEM106C, TMEM109, TMEM115, TMEM116, TMEM117, TMEM120A, TMEM120B, TMEM123, TMEM123-DT, TMEM126A, TMEM126B, TMEM127, TMEM128, TMEM129, TMEM131, TMEM134, TMEM135, TMEM138, TMEM140, TMEM147, TMEM147-AS1, TMEM14A, TMEM14B, TMEM14B-DT, TMEM14C,
TMEM154, TMEM156, TMEM160, TMEM161A, TMEM161B, TMEM161B-DT, TMEM164, TMEM165, TMEM167A, TMEM167B, TMEM168, TMEM170A, TMEM175, TMEM177, TMEM179B, TMEM18, TMEM18-DT, TMEM183A, TMEM184C, TMEM186, TMEM187, TMEM192, TMEM203, TMEM205, TMEM208,
TMEM209, TMEM216, TMEM219, TMEM222, TMEM223, TMEM225B, TMEM229B, TMEM230, TMEM231, TMEM232, TMEM234, TMEM242, TMEM243, TMEM245, TMEM248, TMEM250, TMEM256, TMEM258, TMEM259, TMEM260, TMEM263, TMEM263-DT, TMEM266, TMEM266-AS1, TMEM267,
TMEM268, TMEM273, TMEM277P, TMEM30A-DT, TMEM33, TMEM35B, TMEM37, TMEM39A, TMEM39B, TMEM40, TMEM41A, TMEM41B, TMEM42, TMEM43, TMEM50A, TMEM50B, TMEM52, TMEM62, TMEM63A, TMEM64, TMEM67, TMEM68, TMEM69, TMEM70, TMEM79,
TMEM82, TMEM87A, TMEM87B, TMEM91, TMEM94, TMEM9B, TMF1, TMOD3, TMPO, TMPO-AS1, TMPOP2, TMPRSS3, TMSB10, TMSB4X, TMT1A, TMTC2, TMTC3, TMUB2, TMX1, TMX2, TMX2-CTNND1, TMX4, TNC, TNF, TNFAIP1,
TNFAIP3, TNFAIP8, TNFRSF10B, TNFRSF10B-AS1, TNFRSF10D, TNFRSF13B, TNFRSF13C, TNFRSF14, TNFRSF17, TNFRSF18, TNFRSF19, TNFRSF1B, TNFRSF21, TNFRSF8, TNFRSF9, TNFSF10, TNFSF13, TNFSF14, TNFSF15, TNFSF9, TNIK, TNIP1, TNIP2, TNK2, TNKS,
TNKS2-DT, TNNT1, TNPO1, TNPO2, TNPO3, TNRC6A, TNRC6B, TNRC6C, TNRC6C-AS1, TNS2, TNS3, TOB1, TOB1-AS1, TOB2, TOE1, TOLLIP, TOLLIP-DT, TOM1L2, TOMM20, TOMM20L, TOMM22, TOMM34, TOMM40, TOMM5, TOMM6,
TOMM7, TOP1, TOP2A, TOP2B, TOP3A, TOP3B, TOP6BL, TOPBP1, TOR1A, TOR1AIP1, TOR1AIP2, TOR1B, TOR2A, TOR3A, TOR4A, TOX4, TP53, TP53BP1, TP53I11, TP53INP1, TP53INP2, TP53TG1, TP53TG5, TP63, TPBG,
TPCN1, TPD52, TPD52L2, TPGS1, TPH2, TPI1, TPI1P2, TPK1, TPM3, TPM3P9, TPM4, TPMT, TPP1, TPP2, TPR, TPRA1, TPRN, TPST1, TPST2, TPT1, TPTE2-AS1, TPX2, TRA2A, TRA2B, TRABD,
TRAC, TRADD, TRAF2, TRAF3, TRAF3IP2, TRAF3IP2-AS1, TRAF3IP3, TRAF4, TRAF6, TRAF7, TRAFD1, TRAIP, TRAJ10, TRAJ27, TRAJ28, TRAJ32, TRAJ47, TRAJ48, TRAJ49, TRAJ7, TRAK1, TRAK2, TRAM1, TRAP1, TRAPPC1,
TRAPPC10, TRAPPC12, TRAPPC13, TRAPPC2B, TRAPPC2L, TRAPPC3, TRAPPC5, TRAPPC6A, TRAPPC6B, TRAPPC8, TRAPPC9, TRAV40, TRBV14, TRBV29-1, TRBV29OR9-2, TRCR1, TRD-AS1, TRDD3, TRDMT1, TRERF1, TREX1, TRGV7, TRGVB, TRIAP1, TRIB1,
TRIB3, TRIM11, TRIM13, TRIM2, TRIM22, TRIM23, TRIM24, TRIM25, TRIM26, TRIM27, TRIM28, TRIM31, TRIM32, TRIM33, TRIM34, TRIM35, TRIM36, TRIM37, TRIM38, TRIM39, TRIM4, TRIM41, TRIM46, TRIM5, TRIM52,
TRIM55, TRIM56, TRIM59, TRIM59-IFT80, TRIM61, TRIM65, TRIM69, TRIM7, TRIM8, TRIOBP, TRIP10, TRIP11, TRIP12, TRIP13, TRIP4, TRIQK, TRIR, TRIT1, TRMO, TRMT1, TRMT10A, TRMT10C, TRMT11, TRMT112, TRMT13,
TRMT1L, TRMT2A, TRMT44, TRMT6, TRMT61A, TRMT61B, TRMU, TRNAU1AP, TRNT1, TROAP, TRPC4AP, TRPM7, TRPM8, TRPT1, TRPV3, TRUB1, TRUB2, TSC1, TSC2, TSC22D1, TSC22D3, TSC22D4, TSEN15, TSEN54, TSFM,
TSG101, TSGA10, TSHZ1, TSLIG1, TSLIG2, TSLIG3B, TSLIG3C, TSN, TSNARE1, TSNAX, TSNAX-DISC1, TSNAX-DT, TSNAXIP1, TSPAN10, TSPAN12, TSPAN13, TSPAN17, TSPAN18, TSPAN3, TSPAN33, TSPAN4, TSPEAR-AS1, TSPOAP1, TSPOAP1-AS1, TSPYL1,
TSPYL2, TSPYL4, TSR3, TSSC4, TSSK6, TST, TSTD1, TSTD2, TSTD3, TTBK1, TTBK2, TTC1, TTC12, TTC12-DT, TTC13, TTC14, TTC14-DT, TTC16, TTC17, TTC19, TTC21B, TTC23, TTC23L, TTC23L-AS1, TTC27,
TTC28-AS1, TTC3, TTC31, TTC32, TTC33, TTC38, TTC39A, TTC39C, TTC4, TTC41P, TTC5, TTC7A, TTC8, TTC9C, TTF1, TTF2, TTI1, TTI2, TTK, TTLL1, TTLL12, TTLL13, TTLL4, TTLL6, TTLL9,
TTPAL, TTYH2, TTYH3, TUBA1A, TUBA1B, TUBA1C, TUBA3GP, TUBA4A, TUBA8, TUBAP14, TUBB, TUBB2A, TUBB4B, TUBB6, TUBB8P1, TUBD1, TUBE1, TUBG1, TUBGCP2, TUBGCP3, TUBGCP4, TUBGCP5, TUFM, TUFT1, TULP3,
TULP4, TUSC2, TUT1, TUT7, TVP23A, TVP23B, TWF1, TWF2, TWF2-DT, TXLNA, TXLNB, TXLNG, TXN, TXN2, TXNDC11, TXNDC12, TXNDC15, TXNDC16, TXNDC17, TXNDC9, TXNIP, TXNL1, TXNL4A, TXNRD1, TXNRD2,
TYK2, TYMP, TYMS, TYSND1, TYW1, TYW1B, TYW2, TYW3, TYW5, TZMP1, U2AF2, U2SURP, U2SURP-AS1, U47924.2, U62317.2, U62631.1, UAP1, UAP1L1, UBA1, UBA2, UBA3, UBA5, UBA52, UBA6, UBA6-DT,
UBA7, UBAC1, UBAC2, UBAC2-AS1, UBALD1, UBALD2, UBAP1, UBAP2, UBAP2L, UBB, UBC, UBE2A, UBE2D1, UBE2D2, UBE2D3, UBE2E1, UBE2E3, UBE2F, UBE2F-SCLY, UBE2G1, UBE2I, UBE2J1, UBE2J2, UBE2K, UBE2L3,
UBE2M, UBE2N, UBE2O, UBE2Q1, UBE2S, UBE2T, UBE2V1, UBE2V2, UBE2W, UBE2Z, UBE3A, UBE3B, UBE3C, UBE3D, UBE4A, UBE4B, UBFD1, UBIAD1, UBL5, UBL7, UBL7-DT, UBN1, UBN2, UBOX5, UBP1,
UBQLN1, UBQLN1-AS1, UBQLN2, UBR1, UBR2, UBR3, UBR4, UBR5, UBR7, UBTD1, UBTD2, UBTF, UBXN1, UBXN2A, UBXN2B, UBXN4, UBXN6, UBXN7, UCHL3, UCHL5, UCKL1, UCN2, UCP2, UEVLD, UFC1,
UFD1-AS1, UFL1, UFM1, UFSP1, UGCG, UGDH, UGDH-AS1, UGGT1, UGGT2, UGP2, UHMK1, UHRF2, UIMC1, ULK1, ULK3, ULK4, UMAD1, UMODL1, UMPS, UNC119, UNC119B, UNC13D, UNC45A, UNC50, UNC79,
UNKL-AS1, UPF1, UPF2, UPF3A, UPK3A, UQCC1, UQCC2, UQCC3, UQCC4, UQCC5, UQCC6, UQCRB, UQCRB-AS1, UQCRC1, UQCRC2, UQCRFS1-DT, UQCRH, UQCRQ, URB2, URGCP, URGCP-MRPS24, UROD, UROS, USE1, USF1,
USF2, USH1G, USO1, USP1, USP11, USP12, USP13, USP14, USP16, USP19, USP20, USP21, USP22, USP24, USP27X, USP27X-DT, USP28, USP3, USP3-AS1, USP30, USP32, USP33, USP34, USP34-DT, USP36,
USP37, USP38, USP38-DT, USP39, USP4, USP40, USP42, USP45, USP46, USP46-DT, USP47, USP48, USP49, USP5, USP53, USP54, USP7, USP8, USP9X, USPL1, UST, UTP14A, UTP18, UTP20, UTP23,
UTP25, UTP3, UTP4, UTP6, UTRN, UTS2B, UXT, VAC14, VAMP1, VAMP2, VAMP4, VAMP8, VANGL1, VANGL2, VARS2, VASP, VAT1, Vault-3, VAV1, VCAM1, VCF2, VCL, VCP, VCPIP1, VCPKMT,
VDAC1, VDAC1P9, VDAC2, VDAC3, VEGFA, VEZF1, VEZT, VHL, VILL, VIM, VIM-AS1, VIPAS39, VIRMA, VIRMA-DT, VKORC1, VLDLR, VLDLR-AS1, VMA21, VMAC, VMP1, VNN2, VOPP1, VPREB1, VPREB3, VPS11,
VPS13A, VPS13B, VPS13B-DT, VPS13D, VPS16, VPS18, VPS25, VPS26A, VPS26C, VPS28, VPS29, VPS33A, VPS33B, VPS33B-DT, VPS35, VPS35L, VPS36, VPS37A, VPS37B, VPS37D, VPS39, VPS41, VPS45, VPS4A, VPS4B,
VPS50, VPS51, VPS52, VPS53, VPS54, VPS72, VPS8, VPS9D1, VPS9D1-AS1, VRK1, VRTN, VSIG1, VSIG10, VSIR, VSTM2L, VSTM4, VTA1, VTI1A, VTI1B, VTRNA1-1, VTRNA1-2, VTRNA1-3, VTRNA2-1, VWA7, VWA8,
VWA8-AS1, WAC, WAPL, WAPL-DT, WARS1, WARS2, WARS2-AS1, WASF1, WASF2, WASHC2A, WASHC2C, WASHC2FP, WASHC4, WASHC5, WASL, WASL-DT, WBP1, WBP11, WBP2, WBP2NL, WBP4, WDCP, WDFY1, WDFY2, WDFY4,
WDHD1, WDPCP, WDR1, WDR11, WDR11-DT, WDR12, WDR18, WDR20, WDR24, WDR25, WDR26, WDR27, WDR3, WDR31, WDR33, WDR35, WDR35-DT, WDR36, WDR37, WDR4, WDR41, WDR43, WDR45B, WDR47, WDR48,
WDR53, WDR54, WDR55, WDR59, WDR5B, WDR5B-DT, WDR6, WDR62, WDR7, WDR70, WDR73, WDR74, WDR75, WDR77, WDR81, WDR82, WDR83, WDR83OS, WDR89, WDR90, WDR91, WDTC1, WEE2-AS1, WFDC3, WHAMM,
WHR1, WHRN, WHSC1L2P, WIPF1, WIPI2, WIZ, WNK1, WNT2B, WNT5B, WRAP53, WRAP73, WRN, WRNIP1, WSB1, WTAP, WWC1, WWC2, WWOX, WWP1, WWP2, WWTR1, XAB2, XAF1, XBP1, XIAP,
XIST, XKR6, XKR9, XKRX, XNDC1N, XPA, XPC, XPNPEP1, XPNPEP3, XPO1, XPO4, XPO5, XPO6, XPO7, XPOT, XPR1, XRCC1, XRCC2, XRCC3, XRCC4, XRCC5, XRCC6, XRN1, XRN2, XRRA1,
XTBD1, XXYLT1, XXYLT1-AS2, XYLT1, YAE1, YAE1-DT, YAF2, YARS1, YARS2, YBEY, YBX1, YBX3, YDJC, YEATS2, YIF1A, YIF1B, YIPF2, YIPF3, YIPF5, YIPF6, YIPF7, YJU2, YJU2B, YKT6, YLPM1,
YME1L1, YPEL3, YPEL3-DT, YRDC, YTHDC1, YTHDC2, YTHDF2, YTHDF3, YWHAB, YWHAE, YWHAG, YWHAH, YWHAQ, YWHAZ, YY1, YY1AP1, Y_RNA, Z82214.1, Z93241.1, Z93930.2, Z94721.1, Z97653.1, Z98752.4, Z98885.3, Z99774.1,
ZACN, ZAR1L, ZBBX, ZBED1, ZBED11, ZBED3, ZBED3-AS1, ZBED4, ZBED5, ZBED5-AS1, ZBED6, ZBED8, ZBED8L, ZBTB1, ZBTB10, ZBTB11, ZBTB11-AS1, ZBTB12, ZBTB14, ZBTB17, ZBTB18, ZBTB20, ZBTB20-AS4, ZBTB24, ZBTB25,
ZBTB26, ZBTB3, ZBTB32, ZBTB33, ZBTB34, ZBTB35, ZBTB37, ZBTB38, ZBTB39, ZBTB4, ZBTB40, ZBTB41, ZBTB43, ZBTB44, ZBTB45, ZBTB48, ZBTB5, ZBTB7B, ZBTB8A, ZBTB9, ZC3H10, ZC3H11A, ZC3H12A, ZC3H12C, ZC3H12D,
ZC3H13, ZC3H14, ZC3H15, ZC3H18, ZC3H4, ZC3H6, ZC3H7A, ZC3H7B, ZC3HAV1L, ZC3HC1, ZCCHC10, ZCCHC17, ZCCHC2, ZCCHC24, ZCCHC4, ZCCHC7, ZCCHC8, ZCCHC9, ZCRB1, ZCWPW1, ZDHHC1, ZDHHC12, ZDHHC13, ZDHHC16, ZDHHC17,
ZDHHC18, ZDHHC20, ZDHHC20P1, ZDHHC21, ZDHHC23, ZDHHC24, ZDHHC3, ZDHHC4, ZDHHC5, ZDHHC6, ZDHHC7, ZDHHC9, ZEB1, ZEB1-AS1, ZER1, ZFAND1, ZFAND2A, ZFAND2A-DT, ZFAND2B, ZFAND3, ZFAND3-DT, ZFAND5, ZFAND6, ZFAS1, ZFAT,
ZFC3H1, ZFHX2, ZFHX3, ZFHX3-AS1, ZFP3-DT, ZFP30, ZFP36, ZFP36L1, ZFP36L2, ZFP41, ZFP62, ZFP69, ZFP69B, ZFP82, ZFP91, ZFPL1, ZFTRAF1, ZFX, ZFX-AS1, ZFYVE1, ZFYVE16, ZFYVE19, ZFYVE21, ZFYVE26, ZFYVE27,
ZFYVE28, ZGPAT, ZHX1, ZHX1-C8orf76, ZHX2, ZIK1, ZKSCAN1, ZKSCAN2, ZKSCAN2-DT, ZKSCAN3, ZKSCAN4, ZKSCAN5, ZKSCAN7, ZKSCAN8, ZMAT1, ZMAT2, ZMAT3, ZMIZ1, ZMIZ1-AS1, ZMIZ2, ZMPSTE24, ZMYM2, ZMYM3, ZMYM4, ZMYM5,
ZMYM6, ZMYND10, ZMYND12, ZMYND8, ZNF10, ZNF101, ZNF106, ZNF107, ZNF121, ZNF132, ZNF133, ZNF136, ZNF138, ZNF14, ZNF140, ZNF141, ZNF143, ZNF143-AS1, ZNF146, ZNF148, ZNF16, ZNF160, ZNF165, ZNF169, ZNF17,
ZNF174, ZNF18, ZNF180, ZNF181, ZNF182, ZNF184, ZNF185, ZNF189, ZNF19, ZNF195, ZNF2, ZNF20, ZNF200, ZNF202, ZNF207, ZNF212, ZNF213, ZNF213-AS1, ZNF219, ZNF22-AS1, ZNF221, ZNF222, ZNF224, ZNF225, ZNF225-AS1,
ZNF226, ZNF227, ZNF23, ZNF230, ZNF230-DT, ZNF233, ZNF235, ZNF236, ZNF236-DT, ZNF248, ZNF25-DT, ZNF250, ZNF251, ZNF252P, ZNF253, ZNF254, ZNF256, ZNF26, ZNF260, ZNF263, ZNF264, ZNF266, ZNF267, ZNF268, ZNF271P,
ZNF273, ZNF274, ZNF276, ZNF28, ZNF280B, ZNF280C, ZNF280D, ZNF281, ZNF282, ZNF284, ZNF286A, ZNF292, ZNF3, ZNF300, ZNF302, ZNF304, ZNF316, ZNF317, ZNF318, ZNF320, ZNF321P, ZNF322, ZNF324, ZNF324B, ZNF326,
ZNF329, ZNF331, ZNF333, ZNF335, ZNF337, ZNF337-AS1, ZNF33A, ZNF33B, ZNF34, ZNF341, ZNF341-AS1, ZNF343, ZNF345, ZNF346, ZNF347, ZNF35, ZNF350, ZNF354A, ZNF354B, ZNF367, ZNF37A, ZNF383, ZNF384, ZNF385A, ZNF391,
ZNF394, ZNF395, ZNF397, ZNF398, ZNF407-AS1, ZNF408, ZNF414, ZNF415, ZNF416, ZNF417, ZNF418, ZNF419, ZNF420, ZNF425, ZNF428, ZNF429, ZNF43, ZNF430, ZNF431, ZNF432, ZNF433, ZNF433-AS1, ZNF44, ZNF440, ZNF441,
ZNF442, ZNF444, ZNF446, ZNF449, ZNF45, ZNF451, ZNF460, ZNF460-AS1, ZNF461, ZNF462, ZNF468, ZNF48, ZNF484, ZNF485, ZNF487, ZNF490, ZNF493, ZNF497, ZNF500, ZNF501, ZNF503, ZNF503-AS2, ZNF506, ZNF507, ZNF510,
ZNF511, ZNF511-PRAP1, ZNF512, ZNF512B, ZNF513, ZNF514, ZNF516, ZNF516-AS1, ZNF516-DT, ZNF518A, ZNF519, ZNF525, ZNF526, ZNF527, ZNF528, ZNF528-AS1, ZNF529, ZNF529-AS1, ZNF530, ZNF532, ZNF542P, ZNF543, ZNF544, ZNF546, ZNF547,
ZNF549, ZNF550, ZNF552, ZNF554, ZNF557, ZNF559, ZNF559-ZNF177, ZNF561, ZNF561-AS1, ZNF562, ZNF563, ZNF564, ZNF565, ZNF567, ZNF568, ZNF569, ZNF56P, ZNF57, ZNF570, ZNF572, ZNF574, ZNF575, ZNF576, ZNF579, ZNF580,
ZNF581, ZNF582, ZNF582-DT, ZNF584, ZNF585A, ZNF585B, ZNF586, ZNF587, ZNF587B, ZNF589, ZNF593, ZNF594, ZNF594-DT, ZNF596, ZNF597, ZNF598, ZNF599, ZNF600, ZNF605, ZNF606, ZNF606-AS1, ZNF607, ZNF608, ZNF609, ZNF611,
ZNF613, ZNF614, ZNF619, ZNF621, ZNF622, ZNF623, ZNF625, ZNF627, ZNF628, ZNF629, ZNF630, ZNF638, ZNF639, ZNF644, ZNF646, ZNF652-AS1, ZNF654, ZNF655, ZNF66, ZNF660, ZNF664, ZNF668, ZNF669, ZNF670, ZNF670-ZNF695,
ZNF671, ZNF672, ZNF674, ZNF674-AS1, ZNF675, ZNF678, ZNF680, ZNF681, ZNF684, ZNF687, ZNF687-AS1, ZNF688, ZNF689, ZNF691, ZNF691-DT, ZNF692, ZNF692-DT, ZNF696, ZNF7, ZNF70, ZNF700, ZNF701, ZNF706, ZNF708, ZNF710,
ZNF711, ZNF714, ZNF717, ZNF718, ZNF721, ZNF724, ZNF736, ZNF737, ZNF738, ZNF74, ZNF740, ZNF746, ZNF747, ZNF747-DT, ZNF75A, ZNF75D, ZNF76, ZNF761, ZNF765, ZNF766, ZNF767P, ZNF770, ZNF771, ZNF772, ZNF773,
ZNF775, ZNF776, ZNF778, ZNF778-DT, ZNF780A, ZNF780B, ZNF781, ZNF782, ZNF784, ZNF785, ZNF786, ZNF787, ZNF789, ZNF79, ZNF790, ZNF790-AS1, ZNF791, ZNF799, ZNF8, ZNF8-DT, ZNF8-ERVK3-1, ZNF800, ZNF805, ZNF808, ZNF81,
ZNF813, ZNF816, ZNF816-ZNF321P, ZNF818P, ZNF821, ZNF827, ZNF829, ZNF83, ZNF830, ZNF831, ZNF833P, ZNF837, ZNF839, ZNF84, ZNF84-DT, ZNF841, ZNF843, ZNF844, ZNF845, ZNF85, ZNF850, ZNF850-DT, ZNF852, ZNF862, ZNF875,
ZNF878, ZNF880, ZNF888, ZNF890P, ZNF891, ZNF892, ZNF91, ZNF92, ZNF93, ZNFX1, ZNG1E, ZNHIT2, ZNHIT3, ZNHIT6, ZNRD2, ZNRF1, ZNRF2, ZP3, ZPR1, ZRANB2, ZRANB2-DT, ZRANB3, ZSCAN12, ZSCAN16, ZSCAN16-AS1,
ZSCAN2, ZSCAN20, ZSCAN21, ZSCAN22, ZSCAN23, ZSCAN25, ZSCAN26, ZSCAN29, ZSCAN30, ZSCAN31, ZSCAN32, ZSCAN5A, ZSCAN5A-AS1, ZSCAN9, ZSWIM1, ZSWIM3, ZSWIM4, ZSWIM5, ZSWIM6, ZSWIM7, ZSWIM8, ZSWIM9, ZUP1, ZW10, ZWILCH,
ZWINT, ZXDC, ZYG11B, ZYX, ZZEF1, ZZZ3
